GO term: protein geranylgeranylation
Species: Caenorhabditis elegans
Database: Gene Ontology annotations
Description: The covalent attachment of a geranylgeranyl group to a protein.
Identifier: GO:0018344
Synonyms: protein amino acid geranylgeranylation
Parent terms: is a protein prenylation
Aspect: biological process
Evidence codes: ISS sequence or structural similarity

Genes annotated directly (1):
- ggtb-1 (putative geranylgeranyl transferase type-2 subunit beta): involved in, ISS
